Organism: Macaca mulatta
Source: Gene Ontology annotations
Aspect: molecular function
Evidence codes: IBA biological aspect of ancestor; IEA electronic annotation

Genes annotated directly (1):
- SIRT1 (sirtuin 1): enables, IBA; IEA

GO term: histone H3K14 deacetylase activity, NAD-dependent
Catalysis of the reaction: histone H3 N6-acetyl-L-lysine (position 14) + NAD+ + H2O = histone H3 L-lysine (position 14) + 2''-O-acetyl-ADP-D-ribose + nicotinamide. This reaction transfers an acetyl group attached to a lysine residue in H3K14 to NAD, producing nicotinamide.
Identifier: GO:0032041
Synonyms: NAD-dependent histone deacetylase activity (H3-K14 specific); NAD-dependent histone H3-K14 deacetylase activity; NAD-dependent histone H3K14 deacetylase activity
Parent terms: is a histone deacetylase activity, NAD-dependent; is a histone H3K deacetylase activity
